ZNF66 (zinc finger protein 66)
Homo sapiens, ChEA3 tissue library, circulatory

Content: genes co-expressed with the factor in samples of this tissue

Co-expressed genes (300):
AC073065.3, ACKR2, SCLY, ONECUT3, RP11-10O17.1, EMX2, ABC7-481722F1.1, AC003958.1, AC005034.2, AC009892.5, AC026185.1, AC134915.1, AZGP1P2, CTD-2206N4.1, DEFB117, GUSBP10, IGHV3OR16-6, IGHV7-40, IGLV1-41, KRT41P, KRTAP1-4, NMS, OR2H4P, OR4A48P, OR4R2P,
OR51A2, OR51N1P, OR5J7P, OR6C69P, PRAMEF25, RP1-209B9.2, RP1-249C1.1, RP1-91N13.1, RP11-1137G4.5, RP11-21I4.4, RP11-248B24.5, RP11-265D19.7, RP11-289I10.3, RP11-393I23.3, RP11-432M8.14, RP11-498E11.2, RP11-536P16.4, RP11-550A9.1, RP11-554L12.3, RP11-666A1.7, RP11-740N7.3, RP11-745K9.2, RP11-97F8.1, RP4-551E13.2, RPS28P8,
RPS29P24, SLC2A13P1, VPREB1, TTYH1, GARIN3P1, IGHV1OR15-2, OR5AL2P, KRTAP8-1, RNFT2, CTB-60E11.11, IGLVI-70, KIR2DS3, MOB1AP1, OR10R3P, OR1P1, OR2T4, OR4A44P, OR8H3, OR8Q1P, RP11-1058G23.1, RP11-269M20.2, RP11-313I2.7, RP11-313I2.8, RP11-432M8.7, RP11-467N20.11,
RP11-76E17.1, RP11-812E19.14, RP3-416J7.1, RP6-166C19.14, RP6-166C19.16, RPL30P6, SSU72L4, AC016908.1, AL050303.12, FAM166AP1, RP4-552O12.1, RP11-379J13.1, SNX27, OR4R1P, OR5H5P, RP1-90J20.14, RP11-68L18.2, AC013268.4, MGAT2P1, SKIDA1, SCN2B, PLEKHS1, RP11-275O18.1, CHDH, OR4P1P,
CEP43, OR9K2, ARL2BPP5, FCRL2, CA5A, CELF4, CYP3A5, CDKL1, NABP1, ZNF114, ZNF121, TRIM72, GPLD1, UQCRHL, SLC22A9, GSTO2, RSKR, BHLHE23, SEPTIN14, IGHV1OR15-4, RP11-361C13.1, FAM166AP3, RP11-476J6.1, EML6, ZBTB8B,
ST8SIA1, C12orf60, MTCO3P10, CCT6B, RP11-323A7.1, TOGARAM2, CHST12, TLR10, BCORP1, RP11-484L7.1, AC000367.1, SHISAL2A, ZNF385C, IGLJ2, ANKRD22, VN1R76P, RP11-162O12.1, RP4-799G3.1, RNF157, GIPR, DEFB121, C1orf167, NOS2P3, RPL19P1, RP11-762H8.2,
ZNG1C, LGI1, FFAR2, RBP7, AC003045.1, AC006133.3, AC012497.2, AC073987.2, BPY2, BPY2B, BPY2C, CA5AP1, CTB-14A14.1, CTD-2526A2.6, DEFB128, DUSP21, GPM6BP3, GSTA6P, IGLVV-66, LRRC34P1, MARK2P12, MED15P4, MTCO2P25, MTND4LP10, MTND4P18,
OR2AH1P, OR2T27, OR4A2P, OR4G4P, PIGPP4, RP1-32I10.11, RP1-37N7.6, RP11-113D6.9, RP11-159K7.1, RP11-169E6.3, RP11-268P4.2, RP11-419C19.1, RP11-432M8.17, RP11-536P16.8, RP11-655G22.2, RP11-775E10.1, RP11-983G14.2, RP13-34L8.7, RPSAP34, TBC1D3P4, TP53TG3GP, TRIM60P15, TUBB4BP4, VN1R34P, WI2-88277B6.1,
AC007040.11, PRSS58, TTPA, ANKS4B, IGHV3OR16-16, OR6C71P, CYP1A2, IBA57, MRLN, SPATA17, ME2, CFAP251, KRT17P6, ACSF3, CST9LP1, LCE6A, RP11-554D14.5, RP11-69A21.2, SLC24A4, SSR1P1, CCDC170, RP11-10F11.3, SOX11, EFCAB11, CFAP97D1,
DCAF4L1, SLC25A45, EFNA5, MEFV, NPFFR1, ZNF268, ZBP1, CHST5, BACH2, AICDA, PXYLP1, PHACTR3, RP11-687F6.4, MTHFD2P1, MARVELD2, ZNF284, S1PR2, TTC22, SFI1, KLLN, MACC1, ALG14, RP11-575N15.1, PCDHB1, AC073135.4,
BCDIN3D, ZNF662, LYPD5, SDK2, RP11-294C11.10, RP11-534P19.1, RP11-642E20.5, TBC1D3P6, CNR2, RAB12, CTD-2206N4.5, RASSF6, AC010287.1, CALCP, FUT9, PLA2G12AP2, MARVELD3, PSD4, OR9G3P, RP11-231P20.2, RP11-776K3.1, NOVA1, GAN, RNF138P2, RP11-710N8.3,
RP11-167P23.4, GPM6B, TMEM68, CYP2C44, PLA2G4D, RP5-1198O20.5, AC136896.2, DR1, ZNF169, FZD5, DCLRE1C, RP11-38O23.4, MAS1, VENTX, ZBTB8A, ZNF273, PAN3, NCMAP, PER2, RP11-163O19.1, VDAC1P8, RP11-554D14.1, KRT128P, BCL11A, PPIL6
